Organism: Homo sapiens
Source: Harmonizome dataset CTD Gene-Chemical Interactions
Set type: chemical
Association: gene-chemical associations by manual literature curation
Measurement: association by literature curation

Genes (12):
- CYP1A1 (cytochrome P450 family 1 subfamily A member 1)
- NFE2L2 (NFE2 like bZIP transcription factor 2)
- GSTM1 (glutathione S-transferase mu 1)
- CYP1A2 (cytochrome P450 family 1 subfamily A member 2)
- HMOX1 (heme oxygenase 1)
- NOS2 (nitric oxide synthase 2)
- TXNRD1 (thioredoxin reductase 1)
- GSTP1 (glutathione S-transferase pi 1)
- CAT (catalase)
- MMP7 (matrix metallopeptidase 7)
- NQO1 (NAD(P)H quinone dehydrogenase 1)
- GSR (glutathione-disulfide reductase)

Gene set: benzyl isothiocyanate
An isothiocyanate that has formula C8H7NS. (Chemical Entities of Biological Interest Ontology, CHEBI_17484)
Link: http://ctdbase.org/detail.go?type=chem&acc=C031403
